Curated Gene Ontology annotations of one organism
Evidence codes: EXP inferred from experiment

metalloendopeptidase activity (molecular function, GO:0004222)
- WOSG25_110680 (Putative botulinum-like toxin Wo): enables, EXP PMID:27443638

Organism: Weissella oryzae SG25
